Organism: Mus musculus
Source: miEAA, miRTarBase mature

microRNAs (1):
- mmu-miR-24-3p

microRNA set: Pcsk1n
